ZNF354C (zinc finger protein 354C)
Homo sapiens, ChEA3 tissue library, circulatory

Content: genes co-expressed with the factor in samples of this tissue

Co-expressed genes (300):
AGGF1, TRIM23, PPP1R12A, FER, ZSCAN12, CEP120, CUL5, VCPIP1, ARHGAP12, ZNF41, ZRANB1, RBM41, OPA1, ZNF24, ZNF841, MAN1A2, ANKRD13C, ZNF623, MCPH1, ZNF776, IFT80, MMAA, ZNF658, SMAD5, ANAPC4,
METTL14, TASOR, SOCS4, ATG2B, ZNF699, ODR4, GPATCH2, POLR2M, CASP8AP2, DPP8, MIA3, ZZZ3, CFAP97, VPS54, SPATA13, UBR2, TBC1D23, UBE3A, STAM2, RAB3GAP2, BTAF1, DMXL1, CEP85L, CDK13, MLH3,
OXR1, ZNF225, USP47, BOD1L1, CMTR2, MIER3, GOLGB1, ZNF470, ZNF84, TTC21B, WDR5B, DOP1A, ZNF518A, CEP290, ATG14, STAG1, RASA2, KLHL28, FBXL3, EEA1, PJA2, OSBPL8, ANKRD26, ERBIN, AKAP9,
TMX3, RASSF8, APPL1, PIBF1, NPHP3, HELQ, PHF3, ESCO1, ZNF451, CASD1, SEPSECS, RGPD8, RBAK, SOS2, ZNF700, CCDC144BP, USP33, RMP64, DNAJB14, STXBP5, POLK, CEP162, ZNF514, SENP6, SOCS6,
TRIP11, NIN, CREB1, CCDC186, PPP4R3B, ZNF252P, POLI, CCNT2, ARHGAP42, MIB1, DCUN1D1, ACAP2, CAPN7, CSNK1G3, AL356053.1, MFN1, UEVLD, ZNF248, CCNT1, SECISBP2L, OSBPL9, PLEKHM3, SPAST, TBCEL, GABPA,
THUMPD1, BLTP1, TRAPPC11, ZNF148, APLF, NKAPD1, DIS3, SLFN5, BRWD3, TPP2, STEAP2, ZNF644, XIAP, VPS13B, CILK1, MYO9A, SP3, ZHX1, BBX, GTF2H2C, ZNF322, ZDBF2, THOC2, RAB11FIP2, RSPH3,
PRKD3, RSBN1, TMEM232, TTC14, ZMYND11, KIF27, PRPF39, ZNF605, RUFY3, ZBTB41, LTN1, SERINC1, ZBTB6, LCA5, TPR, ZNF25, MIA2, ZNF721, RANBP2, CHM, JMY, PIK3C3, ZNF649, EVI5, ARID2,
MON2, APPBP2, SCAMP1, ZNF12, MBNL2, PPP4R2, ZNF652, PYGO1, TRAPPC8, CNTLN, ZSCAN29, TNKS, WDR89, ZNF292, HCFC2, PARGP1, ASH1L, ZFP28, DBT, IBTK, ERCC6L2, KDM5A, RLIM, ZNF33A, RNF180,
UBE2Q2, UFL1, ZNF441, TUBE1, ZDHHC17, SLC30A9, PPIL3, ZNF639, ZYG11B, SREK1, SPG11, ABCA1, ATXN1, TSNAX, ATP11C, MED13, FBXW7, UBR1, IRF2, CP, LRP6, ZNF790, CARNMT1, RBM27, RPS6KC1,
SETX, DNAJC10, SCFD1, ZNF654, EPS15, DCUN1D4, CLK4, AP4E1, XRN1, NCOA3, ANGEL2, LZTFL1, ERGIC2, METTL15, ZNF638, KBTBD7, ZNF283, BDP1, BRD10, ABCA5, S100PBP, UGGT2, ARFGEF1, SLC25A46, PCM1,
IMPACT, ZNF594, GPATCH2L, SH3YL1, SBNO1, SMC6, ZNF426, ZC3H11A, IRAK1BP1, PRKAA1, CPLANE1, MAPK6, CEP350, CHD6, MED23, KIDINS220, DNAH7, ZNF780B, ZFX, DYNC2H1, ZNF234, HECTD1, ZNF224, REST, MTMR9,
ZNF189, MTX3, ZC3H14, AKAP10, CHD9, RPGRIP1L, IFT38, TAOK1, KANSL1L, FAM204A, SCRN3, RP11-632K20.7, C10orf53, BCLAF1, PURA, PTAR1, FAM120C, RALGAPA1P1, GIGYF2, ZBTB11, CEP295, GNPDA2, LNPEP, ZFP30, RIF1
